UBC (Homo sapiens): relations recorded in curated interaction databases (part 1 of 3)

UBC interacts with AAR2 (BioGRID) [PMID 16196087]; ABCB7 (BioGRID) [PMID 28190767]; ABCG2 (IntAct) [PMID 19909340]; ABHD10 (DIP) [PMID 26455799]; ABL1 (BioGRID) [PMID 23950177]; ABRAXAS1 (BioGRID) [PMID 16196087, 19261749, 28190767, 35938958]; ABRAXAS2 (BioGRID) [PMID 19261749, 23314748]; ACACA (BioGRID) [PMID 27182664]; ACBD5 (BioGRID) [PMID 34079125]; ACD (IntAct/DIP) [PMID 22101936]; ACE2 (BioGRID) [PMID 36584595]; ACER1 (BioGRID) [PMID 30021884]; ACLY (BioGRID) [PMID 17550899, 23314748, 27182664]; ACP2 (BioGRID) [PMID 16196087]; ACP3 (BioGRID) [PMID 16196087]; ACTA1 (BioGRID) [PMID 28190767]; ACTC1 (BioGRID) [PMID 28190767]; ACTL6A (BioGRID) [PMID 16196087]; ACTL8 (BioGRID) [PMID 28190767]; ACTR1A (BioGRID) [PMID 16196087]; ACTR2 (BioGRID) [PMID 16196087]; ACVR1 (BioGRID) [PMID 15761153]; ADAM19 (BIND/IntAct) [PMID 12463424]; ADARB1 (BioGRID) [PMID 32433965]; ADH7 (BioGRID) [PMID 23314748].
UBC interacts with ADRB2 (IntAct/BioGRID) [PMID 19424180, 23798571]; ADRM1 (IntAct/DIP/BioGRID) [PMID 18497817, 18497827, 20059542, 23153250, 25702870, 27396824 and 6 more]; ADSL (BioGRID) [PMID 16196087]; AGO1 (IntAct/BioGRID) [PMID 16196087, 17932509]; AGO2 (IntAct/BioGRID) [PMID 16196087, 17932509, 28190767]; AGO3 (BioGRID) [PMID 16196087]; AGR2 (BioGRID) [PMID 30575818]; AGRN (BioGRID) [PMID 28190767]; AGTPBP1 (BioGRID) [PMID 28190767]; AHCY (BioGRID) [PMID 35831314]; AHCYL1 (BioGRID) [PMID 22939629]; AHSG (BIND) [PMID 12463424]; AIFM1 (DIP/BioGRID) [PMID 26455799, 35831314]; AIMP1 (BioGRID) [PMID 16196087, 33141564]; AIMP2 (IntAct/DIP/BioGRID) [PMID 18695251, 35546148]; AKT1 (IntAct/DIP/BioGRID) [PMID 18292230, 31980649]; AKTIP (BioGRID) [PMID 27512140]; ALDH1B1 (BioGRID) [PMID 16196087]; ALDOC (BioGRID) [PMID 16196087]; ALG1 (BioGRID) [PMID 28190767]; ALYREF (BioGRID) [PMID 16196087]; AMBRA1 (BioGRID) [PMID 25499913, 34642328]; AMER1 (IntAct) [PMID 17510365]; AMFR (IntAct/DIP/BioGRID) [PMID 11724934, 12847084, 15331598, 16407162, 16868077, 18216283 and 7 more]; AMOT (BioGRID) [PMID 16196087, 34642328].
UBC interacts with AMPH (BioGRID) [PMID 17244534]; ANAPC1 (BioGRID) [PMID 23314748]; ANAPC11 (BioGRID) [PMID 25306923, 27259151]; ANAPC2 (BioGRID) [PMID 31350353]; ANAPC7 (BioGRID) [PMID 16196087, 23314748]; ANGPTL3 (BioGRID) [PMID 23314748]; ANKHD1 (BioGRID) [PMID 34642328]; ANKIB1 (BioGRID) [PMID 16196087, 31699778]; ANKRD13A (BioGRID) [PMID 16196087, 22298428, 28190767, 31699778]; ANKRD13B (BioGRID) [PMID 22298428, 28190767]; ANKRD13D (BioGRID) [PMID 22298428, 28190767, 31699778]; ANKRD30A (BioGRID) [PMID 23314748]; ANKS1A (BioGRID) [PMID 20100865]; ANKS1B (BioGRID) [PMID 20100865]; ANP32E (BioGRID) [PMID 28190767]; ANTXR1 (BioGRID) [PMID 28190767]; ANTXR2 (IntAct/DIP) [PMID 20080640]; ANXA2 (BioGRID) [PMID 35831314]; AP2A1 (IntAct/BioGRID) [PMID 26496610, 28190767]; AP2A2 (BioGRID) [PMID 28190767]; AP2B1 (BioGRID) [PMID 28190767]; AP2M1 (IntAct/BioGRID) [PMID 19380743, 24189400, 28190767]; AP2S1 (BioGRID) [PMID 28190767]; APC (BioGRID) [PMID 16196087]; APOBEC3B (BioGRID) [PMID 34004371].
UBC interacts with APOBEC3G (IntAct/DIP) [PMID 18836454]; APPBP2 (BioGRID) [PMID 16196087]; ARAF (IntAct/BioGRID) [PMID 29777862, 31980649]; ARAP1 (IntAct) [PMID 26496610]; ARCN1 (BioGRID) [PMID 16196087]; AREL1 (BioGRID) [PMID 25723849, 25752577, 28943312]; ARF1 (BioGRID) [PMID 16196087]; ARF6 (BioGRID) [PMID 34079125]; ARHGAP24 (BioGRID) [PMID 36168627]; ARID3A (BioGRID) [PMID 21248039]; ARIH1 (IntAct/DIP/BioGRID) [PMID 21532592, 27312108, 28552575]; ARIH2 (IntAct/BioGRID) [PMID 19340006, 27107014, 30587576]; ARK2C (DIP/BioGRID) [PMID 23610558, 26656854]; ARK2N (BioGRID) [PMID 33961781]; ARL2BP (DIP) [PMID 26455799]; ARL3 (IntAct/DIP) [PMID 26455799]; ARMC1 (BioGRID) [PMID 28190767]; ARMC5 (BioGRID) [PMID 35687106]; ARRB1 (BioGRID) [PMID 17620599]; ARRB2 (BioGRID) [PMID 17620599, 21378163]; ARRDC3 (BioGRID) [PMID 32296183]; ARV1 (BioGRID) [PMID 16196087]; ASAP1 (IntAct) [PMID 17255943]; ASAP2 (IntAct) [PMID 17255943]; ASB10 (BioGRID) [PMID 24337577].
UBC interacts with ASB11 (BioGRID) [PMID 24337577]; ASB2 (BioGRID) [PMID 18799729, 19300455, 21737450]; ASCC2 (BioGRID) [PMID 28190767, 31699778, 32099016]; ASCC3 (BioGRID) [PMID 28190767]; ASPSCR1 (BioGRID) [PMID 16196087]; ASXL1 (BioGRID) [PMID 26416890, 36180891]; ASXL2 (BioGRID) [PMID 26416890, 36180891]; ASXL3 (BioGRID) [PMID 36180891]; ATAD3A (BioGRID) [PMID 33141564]; ATAD3B (BioGRID) [PMID 17550899]; ATF1 (BioGRID) [PMID 25192599]; ATF4 (IntAct) [PMID 11238952]; ATF6 (BioGRID) [PMID 16196087]; ATG13 (BioGRID) [PMID 16196087]; ATG16L1 (BioGRID) [PMID 23300079, 24100292, 29634390]; ATL3 (BioGRID) [PMID 33141564]; ATP1A1 (BioGRID) [PMID 17550899]; ATP5F1A (BioGRID) [PMID 16196087]; ATP5F1C (BioGRID) [PMID 16196087]; ATP5PD (BioGRID) [PMID 28190767]; ATP5PO (BioGRID) [PMID 16196087]; ATP6V0A1 (IntAct) [PMID 26496610]; ATP6V0D1 (IntAct/BioGRID) [PMID 16196087, 26496610]; ATP6V1A (IntAct) [PMID 26496610]; ATP6V1B2 (IntAct) [PMID 26496610].
UBC interacts with ATXN1 (BioGRID) [PMID 25959826]; ATXN3 (IntAct/BioGRID/HPRD) [PMID 12857950, 14559776, 14602712, 16020535, 16040601, 16118278 and 19 more]; ATXN3L (BioGRID) [PMID 21118805]; ATXN7L3 (BioGRID) [PMID 29576527]; AUP1 (BioGRID) [PMID 21857022, 31699778, 33141564]; AURKB (BioGRID) [PMID 25411243]; AXIN1 (IntAct/DIP/BioGRID) [PMID 17510365, 19759537, 22682247]; AXIN2 (DIP) [PMID 19759537]; B3GALT1 (BioGRID) [PMID 31494268]; B3GAT1 (BioGRID) [PMID 34079125]; BABAM1 (BioGRID) [PMID 16196087, 28190767]; BABAM2 (BioGRID) [PMID 16196087, 19261749, 28190767]; BAG2 (IntAct/BioGRID) [PMID 16196087, 18457437]; BAP1 (BioGRID) [PMID 2532544, 26416890, 28935764, 29576527, 33141564]; BARD1 (BioGRID) [PMID 27977889]; BARX1 (BioGRID) [PMID 23314748]; BAX (IntAct/DIP) [PMID 18362350]; BCAS2 (BioGRID) [PMID 23314748]; BCL10 (IntAct/DIP) [PMID 17213322, 18287044]; BCL2L12 (IntAct) [PMID 19376117]; BCL6 (IntAct/DIP) [PMID 22113614]; BCR (BioGRID) [PMID 23950177]; BECN1 (BioGRID) [PMID 20501938]; BFAR (BioGRID) [PMID 21068390]; BICDL2 (BioGRID) [PMID 16196087].
UBC interacts with BIK (IntAct/DIP) [PMID 17535899]; BIN1 (BioGRID) [PMID 17244534]; BIRC2 (IntAct/DIP/BioGRID/HPRD) [PMID 16510124, 18931663, 19373254, 21113135, 25383668, 25494483 and 1 more]; BIRC3 (IntAct/DIP/BioGRID/HPRD) [PMID 16510124, 18931663, 22902369, 23259674, 25494483]; BIRC6 (BioGRID) [PMID 16196087, 27182664]; BIRC7 (IntAct/DIP/BioGRID) [PMID 22902369]; BLVRA (BioGRID) [PMID 27182664]; BMI1 (IntAct) [PMID 19233177, 20601937]; BMPR1B (BioGRID/HPRD) [PMID 15761153]; BPIFA1 (BioGRID) [PMID 16196087]; BRAF (IntAct/BioGRID) [PMID 31980649]; BRAP (IntAct/BioGRID) [PMID 17550899, 25820252, 28190767, 28768733]; BRCA1 (IntAct/DIP/BioGRID/HPRD) [PMID 11320250, 17349954, 17525341, 17873885, 27977889]; BRCC3 (IntAct/BioGRID) [PMID 19202061, 19214193, 19261749, 28190767, 34642328, 35938958 and 1 more]; BRD2 (IntAct) [PMID 21179020]; BRD4 (BioGRID) [PMID 32416067]; BRD7 (BioGRID) [PMID 30940648]; BRF1 (BioGRID) [PMID 23314748, 30413534]; BSG (BioGRID) [PMID 28190767]; BTD (BioGRID) [PMID 23314748]; BTRC (DIP/BioGRID) [PMID 16196087, 18056411, 24561623]; BUB1B (IntAct) [PMID 19407811]; C10orf90 (BioGRID) [PMID 16196087]; C11orf52 (BioGRID) [PMID 34079125]; C19orf44 (BioGRID) [PMID 16196087].
UBC interacts with C1QBP (BioGRID) [PMID 16196087, 17550899]; C1orf35 (BioGRID) [PMID 16196087]; C8orf34 (BioGRID) [PMID 23314748]; CACYBP (BioGRID) [PMID 31754404]; CALCOCO2 (IntAct/BioGRID) [PMID 19285159, 25416956, 25969509, 26451915, 26506893, 28848034 and 6 more]; CALM1 (BioGRID) [PMID 17550899, 34821552]; CALM2 (BioGRID) [PMID 17550899, 34821552]; CALM3 (BioGRID) [PMID 17550899, 34821552]; CAND1 (BioGRID) [PMID 21145461, 27182664]; CAP2 (BioGRID) [PMID 33961781]; CAPN15 (BioGRID) [PMID 28190767]; CAPZA1 (IntAct) [PMID 26496610]; CAPZA2 (IntAct) [PMID 20360068, 26496610]; CAPZB (IntAct) [PMID 26496610]; CARD11 (IntAct/DIP) [PMID 19815501]; CASP8 (BioGRID) [PMID 22585859]; CAV1 (IntAct/BioGRID) [PMID 26496610, 28734243, 34079125]; CAVIN1 (BioGRID) [PMID 28190767]; CAVIN3 (BioGRID) [PMID 28190767]; CBL (DIP/BioGRID/HPRD) [PMID 14661060, 15117950, 15273720, 17679095, 18596201, 18632619 and 6 more]; CBLB (IntAct/DIP/BioGRID/HPRD) [PMID 12218189, 14661060, 16007098, 18596201, 19285159, 19880507 and 4 more]; CBLC (BioGRID) [PMID 14661060]; CBR1 (BioGRID) [PMID 23314748]; CBR3 (BioGRID) [PMID 23314748]; CBS (BioGRID) [PMID 16196087].
UBC interacts with CCAR2 (BioGRID) [PMID 35271311]; CCDC134 (BioGRID) [PMID 16196087]; CCDC50 (BioGRID) [PMID 18029035, 19285159, 28190767, 32612200]; CCDC8 (BioGRID) [PMID 24711643]; CCDC92 (BioGRID) [PMID 28190767]; CCNB1 (IntAct/BioGRID) [PMID 23708605, 31814919]; CCNB1IP1 (IntAct) [PMID 12612082]; CCND1 (IntAct/DIP) [PMID 19412162, 20439707, 21952639]; CCNE1 (IntAct/BioGRID) [PMID 21952639, 25411243]; CCNF (BioGRID) [PMID 33729478, 36114006]; CCNT1 (BioGRID) [PMID 33961781]; CCNT2 (BioGRID) [PMID 33961781]; CCT2 (BioGRID) [PMID 17550899]; CCT3 (BioGRID) [PMID 16196087, 17550899]; CCT4 (BioGRID) [PMID 17550899]; CCT5 (BioGRID) [PMID 16196087]; CCT6A (BioGRID) [PMID 16196087, 17550899]; CCT7 (BioGRID) [PMID 17550899]; CCT8 (BioGRID) [PMID 17550899]; CD2 (BioGRID) [PMID 23314748]; CD207 (BioGRID) [PMID 30021884]; CD2AP (IntAct/BioGRID) [PMID 20360068, 24039852]; CD3D (IntAct/DIP) [PMID 16407162]; CD4 (BioGRID) [PMID 30021884]; CD8B (BioGRID) [PMID 23533620].
UBC interacts with CDC20 (BioGRID) [PMID 25306918, 26811472]; CDC25A (HPRD) [PMID 10827953]; CDC27 (DIP) [PMID 20439707]; CDC34 (IntAct/DIP/BioGRID/HPRD) [PMID 16123592, 17550899, 18723677, 20353940, 22496338, 22959436 and 6 more]; CDC42 (IntAct/BioGRID) [PMID 20936779, 31478661]; CDC45 (BioGRID) [PMID 28190767]; CDC73 (BioGRID) [PMID 27462432]; CDH1 (BioGRID) [PMID 25468996]; CDH2 (BioGRID) [PMID 23314748]; CDH22 (BioGRID) [PMID 23314748]; CDIP1 (IntAct/BioGRID) [PMID 32296183]; CDK1 (IntAct) [PMID 20395957]; CDK17 (BioGRID) [PMID 28190767]; CDK5R1 (IntAct/DIP) [PMID 19965374]; CDK5RAP3 (BioGRID) [PMID 20164180]; CDK7 (BioGRID) [PMID 28190767, 36042349]; CDKN1A (IntAct/DIP) [PMID 19536131, 19541625]; CDKN1B (IntAct/DIP/BioGRID/HPRD) [PMID 15469821, 17050680, 25411243]; CDKN2A (IntAct/DIP/BioGRID) [PMID 20208519, 23851489, 28190767]; CDT1 (HPRD) [PMID 16407252]; CDX2 (HPRD) [PMID 16027724]; CDY1 (BioGRID) [PMID 23314748]; CDY1B (BioGRID) [PMID 23314748]; CEBPD (BioGRID) [PMID 23575666]; CENPE (BioGRID) [PMID 23314748].
UBC interacts with CENPX (BioGRID) [PMID 11278694]; CEP164 (BioGRID) [PMID 23314748]; CEP192 (BioGRID) [PMID 23314748]; CEP55 (BioGRID) [PMID 28190767, 31605944]; CEP83 (BioGRID) [PMID 23314748]; CFAP36 (DIP/BioGRID) [PMID 26455799, 28190767]; CFL1 (BioGRID) [PMID 22939629]; CFTR (IntAct/DIP/BioGRID) [PMID 17110338, 25406061]; CHCHD3 (BioGRID) [PMID 16196087]; CHCHD4 (BioGRID) [PMID 33961781]; CHCHD6 (BioGRID) [PMID 16196087]; CHD3 (BioGRID) [PMID 23314748]; CHD4 (BioGRID) [PMID 16196087]; CHEK1 (HPRD) [PMID 16137618]; CHEK2 (IntAct/DIP) [PMID 22266820]; CHGA (BioGRID) [PMID 23314748]; CHMP1A (IntAct) [PMID 26496610]; CHMP2A (IntAct) [PMID 26496610]; CHMP2B (IntAct) [PMID 26496610]; CHMP4B (IntAct) [PMID 26496610]; CHMP5 (IntAct) [PMID 26496610]; CHP1 (BioGRID) [PMID 28190767]; CHRNB4 (BioGRID) [PMID 33961781]; CHUK (BioGRID) [PMID 28190767]; CIAO1 (BioGRID) [PMID 24981860].
UBC interacts with CIC (BioGRID) [PMID 29844126]; CISH (BioGRID) [PMID 25448846]; CLCN7 (IntAct) [PMID 26496610]; CLINT1 (IntAct) [PMID 20360068]; CLK2 (IntAct) [PMID 26847545]; CLN8 (BioGRID) [PMID 23142642]; CLNS1A (BioGRID) [PMID 22939629]; CLSTN1 (BioGRID) [PMID 33961781]; CLTA (IntAct) [PMID 26496610]; CLTB (IntAct) [PMID 26496610]; CLTC (IntAct) [PMID 20360068, 26496610]; CLU (BioGRID) [PMID 20068069]; COL1A1 (BioGRID) [PMID 23314748]; COMMD1 (IntAct) [PMID 17183367]; COP1 (BioGRID) [PMID 37689310]; COPB1 (BioGRID) [PMID 16196087, 29058666]; COPE (BioGRID) [PMID 16196087]; COPS4 (DIP/BioGRID) [PMID 16196087, 23314863]; COPS5 (IntAct/BioGRID) [PMID 19214193, 21145461]; COPS6 (BioGRID) [PMID 21145461, 36114200]; CORO1B (BioGRID) [PMID 27182664]; COX5B (BioGRID) [PMID 16196087]; CPS1 (BioGRID) [PMID 27425868]; CPT1A (BioGRID) [PMID 28190767]; CRACD (BioGRID) [PMID 23314748].
UBC interacts with CRBN (IntAct/DIP) [PMID 24292623, 25043012]; CREBBP (IntAct/DIP) [PMID 19805293]; CRK (BioGRID) [PMID 19380743]; CRMP1 (BioGRID) [PMID 30021884]; CSF3R (IntAct) [PMID 17363902]; CSNK1A1 (IntAct/DIP) [PMID 26131937]; CSNK2A1 (BioGRID) [PMID 16196087]; CSNK2A2 (BioGRID) [PMID 16196087]; CTAG1A (BioGRID) [PMID 33961781]; CTAG1B (BioGRID) [PMID 33961781]; CTBP2 (BioGRID) [PMID 16508011]; CTNNB1 (IntAct/DIP) [PMID 24561623]; CTRC (BioGRID) [PMID 16979187]; CUEDC1 (BioGRID) [PMID 28190767, 31699778]; CUEDC2 (BioGRID) [PMID 19285159]; CUL1 (IntAct/DIP/BioGRID) [PMID 16196087, 17550899, 18264111, 21145461, 23314863, 24949976 and 1 more]; CUL2 (DIP/BioGRID) [PMID 17550899, 21145461, 22466964, 27001857]; CUL3 (BioGRID) [PMID 17550899, 19295130, 21145461, 27001857]; CUL4A (BioGRID) [PMID 16964240, 19295130, 21145461, 27001857, 36688959]; CUL4B (BioGRID) [PMID 21145461, 23314748, 34642328]; CUL5 (BioGRID) [PMID 21145461, 28190767]; CUL7 (BioGRID) [PMID 24711643]; CXADR (BioGRID) [PMID 34079125]; CXCR4 (BioGRID) [PMID 30195032]; CYB561A3 (BioGRID) [PMID 23146885].
UBC interacts with CYB5R1 (BioGRID) [PMID 16196087]; CYB5R3 (BioGRID) [PMID 16196087]; CYLD (IntAct/BioGRID) [PMID 17851586, 19373254, 20622874, 29576527, 30388174, 32185393 and 2 more]; CYP17A1 (BioGRID) [PMID 33961781]; CYTH1 (IntAct/BioGRID) [PMID 29420262, 33961781]; DAP3 (BioGRID) [PMID 16196087]; DAPK1 (IntAct) [PMID 20389280]; DAPK3 (IntAct) [PMID 26496610]; DARS1 (BioGRID) [PMID 16196087]; DAXX (IntAct/BioGRID) [PMID 16810318, 20936779]; DAZAP2 (IntAct/BioGRID/HPRD) [PMID 16189514, 21900206, 25416956, 32296183]; DCAF1 (IntAct/BioGRID) [PMID 20178741, 25026211]; DCAF16 (BioGRID) [PMID 33961781]; DCAF5 (BioGRID) [PMID 16196087]; DCAKD (BioGRID) [PMID 16196087]; DCD (BioGRID) [PMID 16196087]; DCLRE1A (BioGRID) [PMID 20385554]; DCTN2 (BioGRID) [PMID 16196087]; DCUN1D1 (BioGRID) [PMID 21145461, 25411243, 30587576, 31494268, 31699778]; DDB1 (DIP/BioGRID) [PMID 16196087, 16964240, 23314863]; DDI1 (IntAct/BioGRID) [PMID 16007098, 18497817]; DDI2 (BioGRID) [PMID 28190767, 35358511]; DDIT4 (IntAct) [PMID 19557001]; DDX17 (BioGRID) [PMID 16196087]; DDX18 (BioGRID) [PMID 16196087].
UBC interacts with DDX19B (BioGRID) [PMID 28190767]; DDX24 (BioGRID) [PMID 35864588]; DECR2 (BioGRID) [PMID 23314748]; DENND2D (BioGRID) [PMID 30021884]; DENR (IntAct/HPRD) [PMID 16874301, 16936636]; DESI1 (IntAct/BioGRID) [PMID 29666234, 32296183]; DET1 (BioGRID) [PMID 37689310]; DGCR2 (BioGRID) [PMID 33961781]; DHCR7 (BioGRID) [PMID 16196087]; DHFR (BioGRID) [PMID 16196087]; DHX15 (BioGRID) [PMID 23314748, 35263596]; DHX16 (BioGRID) [PMID 35263596]; DHX8 (BioGRID) [PMID 35263596]; DHX9 (BioGRID) [PMID 16196087]; DIABLO (BioGRID) [PMID 27182664]; DISC1 (IntAct) [PMID 29961565]; DKK3 (BioGRID) [PMID 28514442, 33961781]; DLG5 (BioGRID) [PMID 16196087]; DLGAP4 (BioGRID/HPRD) [PMID 16169070]; DLST (BioGRID) [PMID 16196087]; DMBX1 (BioGRID) [PMID 23314748]; DNAAF9 (DIP) [PMID 26455799]; DNAH5 (BioGRID) [PMID 30021884]; DNAH7 (BioGRID) [PMID 23314748]; DNAJA1 (BioGRID) [PMID 16196087].
UBC interacts with DNAJA2 (BioGRID) [PMID 16196087, 34642328]; DNAJA3 (BioGRID) [PMID 16196087]; DNAJA4 (BioGRID) [PMID 16196087]; DNAJB1 (BioGRID) [PMID 16196087]; DNAJB2 (IntAct/BioGRID/HPRD) [PMID 15936278, 16462748, 19285159]; DNAJB6 (BioGRID) [PMID 16196087]; DNAJC2 (IntAct/DIP) [PMID 21179169]; DNASE2B (BioGRID) [PMID 23314748]; DNMBP (IntAct) [PMID 26496610]; DNMT1 (IntAct/DIP) [PMID 19282482, 21151116, 24001151]; DNMT3B (IntAct) [PMID 24001151]; DOCK6 (BioGRID) [PMID 23314748]; DPH1 (BioGRID) [PMID 18931663]; DPY30 (BioGRID) [PMID 28190767]; DRG1 (BioGRID) [PMID 35271311]; DTX1 (IntAct) [PMID 17028573]; DUSP1 (HPRD) [PMID 16286470]; DUSP7 (IntAct) [PMID 24656772]; DUX4 (BioGRID) [PMID 26816005]; DUX4L9 (BioGRID) [PMID 26816005]; DVL2 (IntAct/BioGRID) [PMID 27107014, 36398662]; DYNC1I2 (BioGRID) [PMID 16196087]; E2F1 (BioGRID) [PMID 17630509]; EBAG9 (BioGRID) [PMID 34079125]; ECE2 (BioGRID) [PMID 23314748].
UBC interacts with EEF1A2 (BioGRID) [PMID 17550899]; EEF1AKMT3 (BioGRID) [PMID 23349634]; EEF1AKMT4 (BioGRID) [PMID 23314748]; EEF1AKMT4-ECE2 (BioGRID) [PMID 23314748]; EEF1B2 (BioGRID) [PMID 16196087, 17550899]; EEF1D (BioGRID) [PMID 27182664]; EEF2 (BioGRID) [PMID 27182664]; EFS (BioGRID) [PMID 23314748]; EGFR (IntAct/DIP/BioGRID/HPRD) [PMID 11916981, 12218189, 17940017, 19531499, 19620960, 20308550]; EIF2B2 (BioGRID) [PMID 28514442, 33961781]; EIF2S2 (BioGRID) [PMID 27082860]; EIF3A (BioGRID) [PMID 28190767]; EIF3B (BioGRID) [PMID 33141564]; EIF3F (IntAct/BioGRID) [PMID 16196087, 18354498]; EIF3H (BioGRID) [PMID 16196087, 32269044]; EIF3I (BioGRID) [PMID 34642328]; ELAVL1 (IntAct) [PMID 19322201]; ELF4 (HPRD) [PMID 16581786]; ELL (BioGRID) [PMID 23314748]; ELOB (BioGRID) [PMID 27182664]; ELOC (BioGRID) [PMID 27182664, 28190767]; ELOVL5 (BioGRID) [PMID 28190767, 34079125]; EMC3 (BioGRID) [PMID 16196087]; EMD (BioGRID) [PMID 16196087]; EMX2 (BioGRID) [PMID 30021884].
UBC interacts with ENTREP1 (IntAct) [PMID 34927784]; EP300 (IntAct/DIP/BioGRID) [PMID 19805293, 23133622, 23934153, 36114200]; EPAS1 (BioGRID) [PMID 23275444]; EPN1 (BioGRID) [PMID 16497222, 19285159, 23314748, 28190767, 31699778]; EPN2 (IntAct/BioGRID) [PMID 19285159, 28190767, 31699778, 32296183]; EPN3 (BioGRID) [PMID 31494268, 31699778]; EPPK1 (BioGRID) [PMID 33141564]; EPS15 (BioGRID/HPRD) [PMID 16429130, 17013377, 19380743, 19880507, 28082312, 28190767 and 2 more]; EPS15L1 (BioGRID) [PMID 28190767]; EPS8 (DIP) [PMID 23314863]; ERBB2 (IntAct/DIP/HPRD) [PMID 12239347, 19218427, 19933325]; ERBB4 (IntAct/DIP) [PMID 18334649]; ERC1 (IntAct) [PMID 26496610]; ERC2 (IntAct) [PMID 26496610]; ERCC6 (BioGRID) [PMID 20541997]; ERGIC2 (BioGRID) [PMID 28190767]; ERLIN1 (IntAct/BioGRID) [PMID 16196087, 26496610]; ERLIN2 (IntAct/BioGRID) [PMID 16196087, 21343306, 33141564]; ERN1 (IntAct/DIP) [PMID 18369366, 26551274]; ERRFI1 (IntAct) [PMID 24189400]; ERVK13-1 (BioGRID) [PMID 23314748]; ESR1 (IntAct/DIP) [PMID 17392432]; ETV1 (IntAct/DIP) [PMID 21572435]; EXOSC2 (BioGRID) [PMID 16196087]; EXOSC8 (BioGRID) [PMID 16196087, 23314748].
UBC interacts with EZH2 (BioGRID) [PMID 36517590]; FAAP20 (IntAct/DIP/BioGRID) [PMID 22266823, 22343915, 22705371, 25414354, 25799058, 26318859]; FADD (IntAct) [PMID 19060883]; FAF1 (BioGRID) [PMID 15743842, 18775313, 19722279, 22876279, 23293021, 23314748 and 5 more]; FAF2 (BioGRID) [PMID 17550899, 18775313]; FAM135A (BioGRID) [PMID 35271311]; FAM168A (IntAct/BioGRID) [PMID 32296183]; FAM86B2 (BioGRID) [PMID 23349634]; FAN1 (BioGRID) [PMID 20603015, 20935496]; FANCD2 (BioGRID/HPRD) [PMID 15694335, 21464321, 22855611, 29463306, 31180492]; FANCI (IntAct/DIP) [PMID 17460694]; FARSA (BioGRID) [PMID 16196087]; FAS (BioGRID) [PMID 34917906]; FASN (BioGRID) [PMID 27182664]; FAT1 (BioGRID) [PMID 23314748]; FBH1 (BioGRID) [PMID 24667174]; FBL (BioGRID) [PMID 16196087]; FBLN2 (BioGRID) [PMID 33961781]; FBP1 (BioGRID) [PMID 32041737]; FBXL15 (BioGRID) [PMID 28190767]; FBXO44 (BioGRID) [PMID 23314748]; FBXO6 (BioGRID) [PMID 22268729]; FBXO7 (BioGRID) [PMID 16196087, 27503909]; FBXW11 (IntAct/HPRD) [PMID 16651270, 17510365]; FBXW5 (IntAct/DIP) [PMID 23314863].
UBC interacts with FBXW7 (BioGRID) [PMID 33658012]; FCHO2 (BioGRID) [PMID 28190767]; FETUB (BioGRID) [PMID 23314748]; FGA (BioGRID) [PMID 23314748]; FGD2 (BioGRID) [PMID 16196087]; FGFR1 (BioGRID) [PMID 20038681]; FHL1 (BioGRID) [PMID 16196087]; FHL2 (BioGRID) [PMID 16196087]; FHL3 (BioGRID) [PMID 16196087]; FIS1 (IntAct/HPRD) [PMID 16874301]; FKBP15 (BioGRID) [PMID 20376207]; FKBP8 (BioGRID) [PMID 17573772]; FKBPL (BioGRID) [PMID 23912458]; FLAD1 (BioGRID) [PMID 33961781]; FLOT1 (IntAct/BioGRID) [PMID 16196087, 26496610, 28581508, 34079125]; FLOT2 (IntAct/BioGRID) [PMID 23314748, 26496610]; FLT3 (IntAct/BioGRID) [PMID 19620960, 30250637]; FN1 (BioGRID) [PMID 19738201]; FNDC3A (BioGRID) [PMID 32963011]; FOXN2 (BioGRID) [PMID 17550899]; FRY (BioGRID) [PMID 16196087]; FSHR (HPRD) [PMID 12960054]; FST (BioGRID) [PMID 33961781]; FTH1 (IntAct) [PMID 17082767]; FUOM (BioGRID) [PMID 33961781].
UBC interacts with FUS (BioGRID) [PMID 25192599]; G3BP1 (BioGRID) [PMID 16196087]; G3BP2 (BioGRID) [PMID 16196087]; GARNL3 (BioGRID) [PMID 23314748]; GATA1 (IntAct) [PMID 16858405]; GATD1 (BioGRID) [PMID 33961781]; GBF1 (BioGRID) [PMID 28190767]; GBP1 (IntAct) [PMID 18997778]; GCG (BioGRID) [PMID 30713523]; GCNT1 (BioGRID) [PMID 28514442, 33961781]; GET3 (BioGRID) [PMID 24885147]; GET4 (BioGRID) [PMID 16196087]; GFPT1 (BioGRID) [PMID 27182664]; GFPT2 (BioGRID) [PMID 23314748]; GFUS (BioGRID) [PMID 23314748]; GGA1 (BioGRID/HPRD) [PMID 14660606, 15143060, 17494868, 19285159]; GGA3 (BIND/IntAct/BioGRID) [PMID 14660606, 15494413, 15701688, 15966896, 16135791, 20150893 and 3 more]; GJA1 (BioGRID) [PMID 34079125]; GJD3 (BioGRID) [PMID 34079125]; GLG1 (BioGRID) [PMID 28190767]; GLI2 (HPRD) [PMID 16651270]; GLS (IntAct/DIP) [PMID 20921411]; GLUL (BioGRID) [PMID 16196087]; GNB2 (BioGRID) [PMID 16196087]; GPC1 (BioGRID) [PMID 27576135].
UBC interacts with GPN1 (BioGRID) [PMID 16196087]; GPN3 (BioGRID) [PMID 16196087]; GPR143 (IntAct/DIP) [PMID 21730137]; GPS1 (DIP) [PMID 23314863]; GRB10 (IntAct/BioGRID) [PMID 31980649]; GRB2 (IntAct/BioGRID) [PMID 20936779, 24189400]; GRK2 (IntAct) [PMID 17006543]; GRWD1 (BioGRID) [PMID 16196087]; GSK3B (BioGRID) [PMID 30711629]; GSN (IntAct) [PMID 26496610]; GSTP1 (BioGRID) [PMID 27182664]; GTF2H1 (BioGRID) [PMID 14706819]; GTF2I (BioGRID) [PMID 28190767]; GTF2IRD1 (BioGRID) [PMID 23314748, 28190767]; H1-10 (IntAct/DIP) [PMID 26503038]; H1-4 (BioGRID) [PMID 30021884]; H2AC1 (IntAct) [PMID 20075863]; H2AC12 (BioGRID) [PMID 30021884]; H2AC18 (BioGRID) [PMID 28190767]; H2AC19 (BioGRID) [PMID 28190767]; H2AC20 (BioGRID) [PMID 24526689, 28190767]; H2AC25 (IntAct/DIP) [PMID 20080676, 21706008]; H2AC4 (BioGRID) [PMID 24196443, 30021884]; H2AC8 (BioGRID) [PMID 24196443, 30021884]; H2AX (IntAct/DIP/BioGRID) [PMID 19202061, 24196443].
UBC interacts with H2AZ1 (BioGRID) [PMID 16196087]; H2BC12L (BioGRID) [PMID 30021884]; H2BC18 (BioGRID) [PMID 30021884]; H2BC21 (IntAct/DIP/BioGRID) [PMID 21706008, 24526689, 30021884]; H2BC9 (BioGRID) [PMID 30021884]; H3-4 (BioGRID) [PMID 30021884]; H4C1 (BioGRID) [PMID 30021884]; H4C11 (BioGRID) [PMID 30021884]; H4C12 (BioGRID) [PMID 30021884]; H4C13 (BioGRID) [PMID 30021884]; H4C14 (BioGRID) [PMID 30021884]; H4C15 (BioGRID) [PMID 30021884]; H4C16 (BioGRID) [PMID 30021884]; H4C2 (BioGRID) [PMID 30021884]; H4C3 (BioGRID) [PMID 30021884]; H4C4 (BioGRID) [PMID 30021884]; H4C5 (BioGRID) [PMID 30021884]; H4C6 (BioGRID) [PMID 30021884]; H4C8 (BioGRID) [PMID 30021884]; H4C9 (BioGRID) [PMID 30021884]; HACD1 (BioGRID) [PMID 28190767]; HACD2 (BioGRID) [PMID 28190767]; HACE1 (IntAct) [PMID 25026213]; HADHA (BioGRID) [PMID 16196087]; HADHB (BioGRID) [PMID 16196087].
UBC interacts with HAVCR1 (BioGRID) [PMID 29742433, 32641828]; HAX1 (BioGRID) [PMID 16196087]; HDAC2 (BioGRID) [PMID 30737378]; HDAC4 (BioGRID) [PMID 28319066]; HDAC5 (HPRD) [PMID 12354939]; HDAC6 (IntAct/BioGRID/HPRD) [PMID 12354939, 15171253, 17512543, 20129057, 21690293, 24023063 and 9 more]; HDGF (BioGRID) [PMID 21907836]; HECTD1 (BioGRID) [PMID 17550899, 27182664, 33711283]; HECW1 (BioGRID) [PMID 25723849]; HERC1 (BioGRID) [PMID 28190767]; HERC2 (BioGRID) [PMID 22508508, 28190767]; HERC3 (IntAct/BioGRID/HPRD) [PMID 11163799]; HERC4 (BioGRID) [PMID 22496338]; HERPUD1 (IntAct/DIP/BioGRID) [PMID 14550564, 17310145, 19223579]; HES1 (BioGRID) [PMID 29463306]; HEXIM1 (BioGRID) [PMID 29845934, 33961781]; HFE (IntAct/DIP) [PMID 20805500]; HGS (IntAct/BioGRID/HPRD) [PMID 11916981, 11988743, 12207904, 12230472, 12750381, 16429130 and 11 more]; HIF1A (BioGRID) [PMID 2106471, 12726862, 16424018, 16611863, 17828303, 18305400 and 5 more]; HIP1 (BioGRID) [PMID 34821552]; HIP1R (BioGRID) [PMID 34821552]; HIVEP1 (BioGRID) [PMID 16196087]; HIVEP3 (BioGRID) [PMID 16196087]; HLA-A (BioGRID/HPRD) [PMID 14722266, 16196087]; HLA-C (BioGRID) [PMID 16196087].
UBC interacts with HLTF (BioGRID) [PMID 22904075]; HMGB1 (IntAct/BioGRID) [PMID 31694235]; HMGCR (BioGRID) [PMID 21343306]; HMGCS1 (BioGRID) [PMID 33961781]; HMGN2 (BioGRID) [PMID 23314748]; HNRNPA0 (BioGRID) [PMID 16196087]; HNRNPA2B1 (BioGRID) [PMID 16196087, 22939629]; HNRNPA3 (BioGRID) [PMID 16196087]; HNRNPC (BioGRID) [PMID 16196087]; HNRNPD (BioGRID) [PMID 27182664]; HNRNPF (BioGRID) [PMID 16196087]; HNRNPH1 (BioGRID) [PMID 16196087]; HNRNPK (BioGRID) [PMID 16196087]; HNRNPL (IntAct/DIP/BioGRID) [PMID 16196087, 23976881]; HNRNPM (BioGRID) [PMID 16196087, 23314748]; HNRNPR (BioGRID) [PMID 16196087]; HNRNPU (BioGRID) [PMID 16196087, 26496610]; HOXA5 (BioGRID) [PMID 24981860]; HPDL (BioGRID) [PMID 28190767]; HRNR (BioGRID) [PMID 23314748]; HSD17B11 (BioGRID) [PMID 28190767, 34079125]; HSD17B12 (BioGRID) [PMID 16196087]; HSD17B4 (BioGRID) [PMID 16196087]; HSD3B7 (BioGRID) [PMID 34079125]; HSF1 (BioGRID) [PMID 36339263].